# estradiol binding

Organism: Homo sapiens
Source: Gene Ontology annotations
Aspect: molecular function
Evidence codes: IDA direct assay; IEA electronic annotation

Binding to estradiol.

Genes annotated directly (2):
- HSD17B1 (hydroxysteroid 17-beta dehydrogenase 1): enables, IDA PMID:10625652
- ATP5PO (ATP synthase peripheral stalk subunit OSCP): enables, IEA

Identifier: GO:1903924
Parent terms: is a steroid binding
